microRNA set: Pwwp2a
Species: Mus musculus
Database: miEAA, miRTarBase mature

microRNAs (13):
mmu-miR-105, mmu-miR-3110-5p, mmu-miR-302d-3p, mmu-miR-291a-3p, mmu-miR-5125, mmu-miR-1981-5p, mmu-miR-302b-3p, mmu-miR-294-3p, mmu-miR-302a-3p, mmu-miR-150-5p, mmu-miR-5127, mmu-miR-1971, mmu-miR-295-3p
